TNNI3K
Homo sapiens, miEAA, NPInter mature

microRNAs (6):
- hsa-miR-221-3p
- hsa-miR-25-3p
- hsa-miR-363-5p
- hsa-miR-367-3p
- hsa-miR-92a-1-5p
- hsa-miR-92b-3p
